microRNA family: miR-8-3p
Species: Drosophila melanogaster
Database: TargetScan Fly 7.2
Method: predicted from conserved seed matches in 3' UTRs; 8mer sites are usually the strongest, then 7mer-m8 and 7mer-A1

Predicted targets whose best site is 7mer-a1 (324):
2mit, ac, Ack-like, Adar, Ae2, Agpat1, alpha-Man-IIb, ap, AP-2alpha, aPKC, Arp2, Arpc5, ato, ATP6AP2, ATP8B, b, bab1, bab2, bol, brat, C15, CadN, cal1, Cam, CARPA,
CASK, Cbl, Ccp84Ac, Cda5, Ced-12, CG10413, CG10947, CG10979, CG1146, CG12054, CG12299, CG13001, CG13024, CG13060, CG13116, CG13117, CG13226, CG13720, CG13743, CG13857, CG13894, CG14326, CG14411, CG14478, CG14657,
CG14883, CG15044, CG1513, CG15202, CG15673, CG16868, CG17108, CG17739, CG18549, CG2201, CG2519, CG30089, CG3009, CG30344, CG30431, CG31122, CG31183, CG31224, CG31635, CG31638, CG32152, CG32241, CG3277, CG3309, CG33144,
CG33181, CG34112, CG34398, CG3558, CG3598, CG4022, CG4049, CG42322, CG42327, CG42404, CG42542, CG42674, CG42784, CG43367, CG4502, CG45075, CG45085, CG45092, CG4612, CG4629, CG4658, CG4911, CG5003, CG5191, CG5521,
CG5854, CG5916, CG7029, CG7149, CG7326, CG7888, CG8289, CG8420, CG8641, CG8785, CG8924, CG9717, CG9743, CG9864, CG9992, chinmo, chk, chrb, Chs2, Chsy, Cirl, Cka, Cln3, comm, Corin,
Cpr49Ag, Cpr56F, Cpr64Aa, crm, crp, ct, Culd, CycG, dachs, Dh44-R2, DIP-theta, DnaJ-H, Dok, Dop1R1, dpr10, Drat, ds, Dsp1, dtn, dve, dx, e, E(Pc), e(y)3, Eaat1,
ear, Ebp, eEF1alpha2, ems, en, ena, EndoB, endos, Esp, fbl, FBXO11, Fhos, fj, fru, Fs, fs(1)h, fz2, Galphai, geko, Girdin, Git, GlcT, Glut4EF, Gp150, Grip84,
Grip91, Gug, heph, hob, Hph, Hr39, hwt, Idh3b, Itgbn, jef, Jhbp1, Kap3, kek5, klar, Kpc2, Kr-h1, Krn, Ktl, l(3)L1231, l(3)neo38, lab, lap, Lar, lbl, loaf,
lqf, luna, mbt, MED23, Megf8, mei-P26, Mettl4, mew, moody, mrt, mura, mus301, Myo31DF, MYPT-75D, Naam, NaCP60E, Nckx30C, Ncoa6, Nep4, NKCC, norpA, nudE, Orct2, org-1, Osbp,
out, Paics, Paip2, Pak, para, path, Patj, Pcl, pcx, pico, pirk, Pkc98E, pot, Pp1alpha-96A, Ppn, promL, Ptp99A, Ptpmeg2, puml, Pvf3, Ras85D, Rbcn-3B, Rbfox1, Rcd2, rdog,
red, Remo, Reps, rg, rgn, rho, rngo, robo2, Rok, Rpn7, rsh, rtet, RYBP, Sap47, Sce, sced, sd, sdk, Sh, side-IV, SIDL, SK, sNPF-R, Socs36E, sp3,
Spec2, spi, sqd, sqh, Src64B, ssp3, stai, stol, Sugb, Sur-8, Synj, Syt12, tacc, tal-1A, tal-2A, tal-3A, tal-AA, tau, Taz, Tdc1, Ten-m, Tet, tj, tna, Tnpo,
trio, Tsp, Tsp42Ei, Tsp42Eq, Tsp74F, Ucp4B, uif, unc-13-4A, unk, upd1, Upf2, Vang, Vha55, Vha68-2, VhaAC39-1, wake, Wdr37, Wnt2, Wnt6, wun, x16, Ykt6, zfh1, zormin

Predicted targets whose best site is 7mer-m8 (115):
- CG4465 (uncharacterized protein)
- CG1273 (uncharacterized protein)
- trv (trivet)
- pn (prune)
- Vha100-2 (Vacuolar H[+] ATPase 100kD subunit 2)
- jar (jaguar)
- Cpr65Av (Cuticular protein 65Av)
- trx (trithorax)
- Ugalt (UDP-galactose transporter)
- CG4751 (uncharacterized protein)
- CG5273 (uncharacterized protein)
- CG32365 (uncharacterized protein)
- VhaAC45 (Vacuolar H[+] ATPase AC45 accessory subunit)
- crb (crumbs)
- CG7992 (uncharacterized protein)
- eIF4G2 (eukaryotic translation initiation factor 4G2)
- Men-b (Malic enzyme b)
- CG43739 (uncharacterized protein)
- Abp1 (Actin binding protein 1)
- Swip-1 (Swiprosin-1)
- Vha44 (Vacuolar H[+] ATPase 44kD subunit)
- Oamb (Octopamine receptor in mushroom bodies)
- Bem46 (Bem46)
- Pgant35A (Polypeptide N-acetylgalactosaminyltransferase 35A)
- vanin-like (vanin-like)
- GATAd (GATAd)
- Cpr73D (Cuticular protein 73D)
- CG31213 (uncharacterized protein)
- Dscam2 (Down syndrome cell adhesion molecule 2)
- CG18766 (uncharacterized protein)
- CG43102 (uncharacterized protein)
- CG31176 (uncharacterized protein)
- pnut (peanut)
- ush (u-shaped)
- CG42726 (uncharacterized protein)
- hb (hunchback)
- Ggamma30A (G protein gamma subunit 30A)
- jeb (jelly belly)
- CG13643 (uncharacterized protein)
- barr (barren)
- Eip93F (Ecdysone-induced protein 93F)
- brp (bruchpilot)
- Tes (Testin)
- Pld (Phospholipase D)
- CG8915 (uncharacterized protein)
- CG3548 (uncharacterized protein)
- Fam92 (Fam92)
- Ndae1 (Na[+]-driven anion exchanger 1)
- CG46315 (uncharacterized protein)
- tara (taranis)
- CG13739 (uncharacterized protein)
- CG42699 (uncharacterized protein)
- sgl (sugarless)
- sky (skywalker)
- CG1695 (uncharacterized protein)
- Pvf1 (PDGF- and VEGF-related factor 1)
- Gclc (Glutamate-cysteine ligase catalytic subunit)
- Scr (Sex combs reduced)
- CG5687 (uncharacterized protein)
- brk (brinker)
- apt (apontic)
- Pkcdelta (Protein kinase C delta)
- qvr (quiver)
- Nin (Ninein)
- PGRP-LB (Peptidoglycan recognition protein LB)
- sff (sugar-free frosting)
- stas (Stasimon)
- Shc (SHC-adaptor protein)
- nonA-l (nonA-like)
- CG12990 (uncharacterized protein)
- put (punt)
- Nlg1 (Neuroligin 1)
- L (Lobe)
- CG17834 (uncharacterized protein)
- Dyrk2 (Dual-specificity tyrosine phosphorylation-regulated kinase 2)
- Ilp8 (Insulin-like peptide 8)
- fmt (fiery mountain)
- CG17816 (uncharacterized protein)
- wol (wollknaeuel)
- CG6184 (uncharacterized protein)
- Vha26 (Vacuolar H[+]-ATPase 26kD subunit)
- Lgr1 (Leucine-rich repeat-containing G protein-coupled receptor 1)
- Bsg (Basigin)
- MFS14 (Major Facilitator Superfamily Transporter 14)
- Asap (ArfGAP with SH3 domain, ankyrin repeat and PH domain)
- CG42458 (uncharacterized protein)
- Liprin-alpha (Liprin-alpha)
- homer (homer)
- spri (sprint)
- CG14131 (uncharacterized protein)
- Plc21C (Phospholipase C at 21C)
- CG30377 (uncharacterized protein)
- scrt (scratch)
- CG8630 (uncharacterized protein)
- Kah (Kahuli)
- MED19 (Mediator complex subunit 19)
- RhoGAP100F (Rho GTPase activating protein at 100F)
- Hers (Histone gene-specific Epigenetic Repressor in late S phase)
- CG10086 (uncharacterized protein)
- omd (oocyte maintenance defects)
- Doc3 (Dorsocross3)
- Plp (Pericentrin-like protein)
- Ip6k (Inositol hexakisphosphate kinase)
- mnb (minibrain)
- jumu (jumeau)
- CG32100 (uncharacterized protein)
- CG13954 (uncharacterized protein)
- CG12290 (uncharacterized protein)
- CG18870 (uncharacterized protein)
- H (Hairless)
- CG9135 (uncharacterized protein)
- Prp5 (pre-mRNA processing factor 5)
- yrt (yurt)
- CG7369 (uncharacterized protein)
- rudhira (rudhira)

Predicted targets whose best site is 8mer (79):
Afti AstC-R1 B-H2 Bacc bru3 Cap-H2 CG10713 CG13640 CG14647 CG14879 CG15760 CG16779 CG2865 CG32767 CG32809 CG42594 CG42673 CG43324 CG44098 CG46244 CG46310 CG46320 CG4928 CG5056 CG5466
CG5953 CG6282 CG7381 CG7536 CG8321 CG9451 CG9452 CG9826 ClC-a Cngl Coop cv-2 Dhit dom dpr4 elav Evi5 GEFmeso H15 heca HisT Kul l(1)G0469 Lap1 Lkr
Lztr1 mamo mid Mip msi ninaB Nrx-1 orb2 OtopLc p130CAS Pi3K68D rn Rnf146 side-VII SmD3 snz spel1 Spred stau superdeath Tdc2 Ten-a Tie tou upd2
wg wls Wnt10 Zip42C.1
